Organism: Drosophila melanogaster
Source: Gene Ontology annotations
Aspect: biological process
Evidence codes: IMP mutant phenotype

Genes annotated directly (9):
- htl (heartless): involved in, IMP PMID:11124118
- kirre (kin of irre): involved in, IMP PMID:11744371
- klar (klarsicht): involved in, IMP PMID:22927463
- mbc (myoblast city): involved in, IMP PMID:11744371
- Msp300 (Muscle-specific protein 300 kDa): involved in, IMP PMID:22927463
- pyr (pyramus): involved in, IMP PMID:22609944
- sns (sticks and stones): involved in, IMP PMID:11744371
- ths (thisbe): involved in, IMP PMID:22609944
- wg (wingless): involved in, IMP PMID:11124118

GO term: larval visceral muscle development
The process whose specific outcome is the progression of the larval visceral muscle over time, from its formation to the mature structure.
Identifier: GO:0007523
Parent terms: is a visceral muscle development; part of larval development
